# NPY

Organism: Homo sapiens
Source: Harmonizome dataset DGIdb Drug Targets 2026
Set type: drug
Association: protein-drug associations by data aggregation and curation
Measurement: association by data aggregation

neuropeptide Y. This gene encodes a neuropeptide that is widely expressed in the central nervous system and influences many physiological processes, including cortical excitability, stress response, food intake, circadian rhythms, and cardiovascular function. The neuropeptide functions through G protein-coupled receptors to inhibit adenylyl cyclase, activate mitogen-activated protein kinase (MAPK), regulate intracellular calcium levels, and activate potassium channels. A polymorphism in this gene resulting in a change of leucine 7 to proline in the signal peptide is associated with elevated cholesterol levels, higher alcohol consumption, and may be a risk factor for various metabolic and cardiovascular diseases. The protein also exhibits antimicrobial activity against bacteria and fungi. [provided by RefSeq, Oct 2014] (NCBI Entrez Gene Database, 4852)

Genes (2):
- NPY1R (neuropeptide Y receptor Y1)
- NPY2R (neuropeptide Y receptor Y2)

Link: https://dgidb.org/results?searchType=drug&searchTerms=NPY
